Phenotype: increased cellular dNTP level
Species: Schizosaccharomyces pombe
Database: PomBase single-locus phenotype annotations
Description: A cell phenotype observed in the vegetative growth phase of the life cycle in which the amount of one or more 2'-deoxyribonucleoside triphosphates (dNTPs) measured in a cell is higher than normal.
Identifier: FYPO:0005752
Synonyms: increased cellular dNTP level during vegetative growth
Parent terms: is a increased level of substance in cell during vegetative growth

Genes whose perturbation gives this phenotype (3):
- cdc22 (ribonucleoside reductase large subunit Cdc22): cdc22-D57N (amino_acid_mutation, Not assayed or wild type, Substance quantification) PMID:34228709
- spd1 (ribonucleotide reductase (RNR) inhibitor): spd1delta (deletion, Substance quantification) PMID:28903048; spd1delta (deletion, Substance quantification) PMID:24652833
- yox1 (MBF complex corepressor Yox1): yox1delta (deletion, Substance quantification) PMID:28903048
